# MP_ABNORMAL_URINE_PH

Organism: Mus musculus
Source: MSigDB 2026.2.Mm, Mammalian Phenotype Ontology

any anomaly in urinary pH, indicating alterations in urine acidity or alkalinity

Members (25):
Agtrap Atp6v0a4 Atp6v1b1 Car2 Clcn5 Cldn16 F2r Foxi1 Kctd1 Mocos Ncoa7 Nos1 Nos2 Oxgr1 Rhcg Slc12a7 Slc16a10 Slc26a4 Slc26a7 Slc2a9 Slc4a1 Slc4a4 Trpv5 Umod Upk3a

Exact source: MP:0009348
